microRNA set: SYCP3
Species: Homo sapiens
Database: miEAA, NPInter mature

microRNAs (5):
- hsa-miR-361-3p
- hsa-miR-5688
- hsa-miR-495-3p
- hsa-miR-330-3p
- hsa-miR-543
